# neurodevelopmental disorder with or without autism or seizures

Organism: Saccharomyces cerevisiae S288C
Source: Alliance of Genome Resources disease annotations
Evidence codes: IEA electronic annotation

An autosomal dominant intellectual developmental disorder characterized by global developmental delay apparent in infancy, impaired intellectual development, and speech delay. Some patients develop seizures, and may show regression after onset of seizures that has material basis in heterozygous mutation in the CUL3 gene on chromosome 2q36.

Associated genes (1):
- CUL3 (cullin CUL3): implicated via orthology, IEA based on CUL3 (Hsa)

Identifier: DOID:0061147
Synonyms: NEDAUS
Parent terms: is a autosomal dominant intellectual developmental disorder; is a syndrome
